Organism: Xenopus laevis
Source: Alliance of Genome Resources disease annotations
Further genes annotated only to more specific terms: 420
Evidence codes: IEA electronic annotation

Associated genes (125):
- ache.L (acetylcholinesterase (Cartwright blood group) L homeolog): implicated via orthology, IEA based on ACHE (Hsa)
- ache.S (acetylcholinesterase (Cartwright blood group) S homeolog): implicated via orthology, IEA based on ACHE (Hsa)
- ago1.L (argonaute 1, RISC catalytic component L homeolog): implicated via orthology, IEA based on AGO1 (Hsa)
- ago1.S (argonaute 1, RISC catalytic component S homeolog): implicated via orthology, IEA based on AGO1 (Hsa)
- alg14.L (ALG14, UDP-N-acetylglucosaminyltransferase subunit L homeolog): implicated via orthology, IEA based on ALG14 (Hsa)
- alg14.S (ALG14, UDP-N-acetylglucosaminyltransferase subunit S homeolog): implicated via orthology, IEA based on ALG14 (Hsa)
- app.L (amyloid beta precursor protein L homeolog): implicated via orthology, IEA based on APP (Hsa)
- app.S (amyloid beta precursor protein S homeolog): implicated via orthology, IEA based on APP (Hsa)
- arfgef1.L (ARF guanine nucleotide exchange factor 1 L homeolog): implicated via orthology, IEA based on ARFGEF1 (Hsa)
- arfgef1.S (ARF guanine nucleotide exchange factor 1 S homeolog): implicated via orthology, IEA based on ARFGEF1 (Hsa)
- arnt2.L (aryl hydrocarbon receptor nuclear translocator 2 L homeolog): implicated via orthology, IEA based on ARNT2 (Hsa)
- arnt2.S (aryl hydrocarbon receptor nuclear translocator 2 S homeolog): implicated via orthology, IEA based on ARNT2 (Hsa)
- atn1.L (atrophin 1 L homeolog): implicated via orthology, IEA based on ATN1 (Hsa)
- atn1.S (atrophin 1 S homeolog): implicated via orthology, IEA based on ATN1 (Hsa)
- atp1a3.L (ATPase, Na+/K+ transporting, alpha 3 polypeptide L homeolog): implicated via orthology, IEA based on ATP1A3 (Hsa)
- atp1a3.S (ATPase, Na+/K+ transporting, alpha 3 polypeptide S homeolog): implicated via orthology, IEA based on ATP1A3 (Hsa)
- atp6v0a1.L (ATPase, H+ transporting, lysosomal V0 subunit a1 L homeolog): implicated via orthology, IEA based on ATP6V0A1 (Hsa)
- atp6v0a1.S (ATPase, H+ transporting, lysosomal V0 subunit a1 S homeolog): implicated via orthology, IEA based on ATP6V0A1 (Hsa)
- bche.L (butyrylcholinesterase L homeolog): implicated via orthology, IEA based on BCHE (Hsa)
- bche.S (butyrylcholinesterase S homeolog): implicated via orthology, IEA based on BCHE (Hsa)
- bchel.L (butyrylcholinesterase like L homeolog): implicated via orthology, IEA based on BCHE (Hsa)
- bchel.S: implicated via orthology, IEA based on BCHE (Hsa)
- bmp4.L (bone morphogenetic protein 4 L homeolog): marker via orthology, IEA based on BMP4 (Hsa)
- bmp4.S (bone morphogenetic protein 4 S homeolog): marker via orthology, IEA based on BMP4 (Hsa)
- brat1.L (BRCA1-associated ATM activator 1 L homeolog): implicated via orthology, IEA based on BRAT1 (Hsa)
- c1h18orf32.L (chromosome 1 C18orf32 homolog L homeolog): implicated via orthology, IEA based on C18orf32 (Hsa)
- c1h18orf32.S (chromosome 1 C18orf32 homolog S homeolog): implicated via orthology, IEA based on C18orf32 (Hsa)
- ccdc88a.L (coiled-coil domain containing 88A L homeolog): implicated via orthology, IEA based on CCDC88A (Hsa)
- ccdc88a.S (coiled-coil domain containing 88A S homeolog): implicated via orthology, IEA based on CCDC88A (Hsa)
- chka.L (choline kinase alpha L homeolog): implicated via orthology, IEA based on CHKA (Hsa)
- clcn3.L (chloride channel, voltage-sensitive 3 L homeolog): implicated via orthology, IEA based on CLCN3 (Hsa)
- clcn3.S (chloride channel, voltage-sensitive 3 S homeolog): implicated via orthology, IEA based on CLCN3 (Hsa)
- cpsf3.L (cleavage and polyadenylation specific factor 3 L homeolog): implicated via orthology, IEA based on CPSF3 (Hsa)
- cpsf3.S (cleavage and polyadenylation specific factor 3 S homeolog): implicated via orthology, IEA based on CPSF3 (Hsa)
- dhps.L (deoxyhypusine synthase L homeolog): implicated via orthology, IEA based on DHPS (Hsa)
- dhps.S (deoxyhypusine synthase S homeolog): implicated via orthology, IEA based on DHPS (Hsa)
- diaph1.L (diaphanous related formin 1 L homeolog): implicated via orthology, IEA based on DIAPH1 (Hsa)
- diaph1.S (diaphanous related formin 1 S homeolog): implicated via orthology, IEA based on DIAPH1 (Hsa)
- dll1.L (delta-like 1 L homeolog): implicated via orthology, IEA based on DLL1 (Hsa)
- dll1.S (delta-like 1 S homeolog): implicated via orthology, IEA based on DLL1 (Hsa)
- drd2.L (dopamine receptor D2 L homeolog): implicated via orthology, IEA based on DRD2 (Hsa)
- drd2.S (dopamine receptor D2 S homeolog): implicated via orthology, IEA based on DRD2 (Hsa)
- emc10.L (ER membrane protein complex subunit 10 L homeolog): implicated via orthology, IEA based on EMC10 (Hsa)
- emc10.S (ER membrane protein complex subunit 10 S homeolog): implicated via orthology, IEA based on EMC10 (Hsa)
- exoc7.L (exocyst complex component 7 L homeolog): implicated via orthology, IEA based on EXOC7 (Hsa)
- exoc8.S (exocyst complex component 8 S homeolog): implicated via orthology, IEA based on EXOC8 (Hsa)
- ext2.L (exostosin glycosyltransferase 2 L homeolog): implicated via orthology, IEA based on EXT2 (Hsa)
- ext2.S (exostosin glycosyltransferase 2 S homeolog): implicated via orthology, IEA based on EXT2 (Hsa)
- flna.L (filamin A L homeolog): marker via orthology, IEA based on FLNA (Hsa)
- flna.S (filamin A S homeolog): marker via orthology, IEA based on FLNA (Hsa)
- gdnf.L (glial cell derived neurotrophic factor L homeolog): implicated via orthology, IEA based on GDNF (Hsa)
- gdnf.S (glial cell derived neurotrophic factor S homeolog): implicated via orthology, IEA based on GDNF (Hsa)
- gria1.L (glutamate receptor, ionotropic, AMPA 1 L homeolog): implicated via orthology, IEA based on GRIA1 (Hsa)
- gria1.S (glutamate receptor, ionotropic, AMPA 1 S homeolog): implicated via orthology, IEA based on GRIA1 (Hsa)
- grik2.L (glutamate receptor, ionotropic, kainate 2 L homeolog): implicated via orthology, IEA based on GRIK2 (Hsa)
- grik2.S (glutamate receptor, ionotropic, kainate 2 S homeolog): implicated via orthology, IEA based on GRIK2 (Hsa)
- grm7.L (glutamate receptor, metabotropic 7 L homeolog): implicated via orthology, IEA based on GRM7 (Hsa)
- grm7.S (glutamate receptor, metabotropic 7 S homeolog): implicated via orthology, IEA based on GRM7 (Hsa)
- hectd4.L (HECT domain containing E3 ubiquitin protein ligase 4 L homeolog): implicated via orthology, IEA based on HECTD4 (Hsa)
- hectd4.S (HECT domain containing E3 ubiquitin protein ligase 4 S homeolog): implicated via orthology, IEA based on HECTD4 (Hsa)
- kcnb1.L (potassium channel, voltage gated Shab related subfamily B, member 1 L homeolog): implicated via orthology, IEA based on KCNB1 (Hsa)
- kcnb1.S (potassium channel, voltage gated Shab related subfamily B, member 1 S homeolog): implicated via orthology, IEA based on KCNB1 (Hsa)
- lnpk.L (lunapark, ER junction formation factor L homeolog): implicated via orthology, IEA based on LNPK (Hsa)
- lnpk.S (lunapark, ER junction formation factor S homeolog): implicated via orthology, IEA based on LNPK (Hsa)
- med11.S (mediator complex subunit 11 S homeolog): implicated via orthology, IEA based on MED11 (Hsa)
- mmp9.2.L (matrix metallopeptidase 9 gene 2 L homeolog): marker via orthology, IEA based on MMP9 (Hsa)
- mmp9.2.S (matrix metallopeptidase 9 gene 2 S homeolog): marker via orthology, IEA based on MMP9 (Hsa)
- mmp9.S (matrix metallopeptidase 9 gene 1 S homeolog): marker via orthology, IEA based on MMP9 (Hsa)
- mthfs.L (5,10-methenyltetrahydrofolate synthetase (5-formyltetrahydrofolate cyclo-ligase) L homeolog): implicated via orthology, IEA based on MTHFS (Hsa)
- mtor.L (mechanistic target of rapamycin kinase L homeolog): implicated via orthology, IEA based on MTOR (Hsa)
- nacc1.L (nucleus accumbens associated 1, BEN and BTB (POZ) domain containing L homeolog): implicated via orthology, IEA based on NACC1 (Hsa)
- nacc1.S (nucleus accumbens associated 1, BEN and BTB (POZ) domain containing S homeolog): implicated via orthology, IEA based on NACC1 (Hsa)
- nars1.L (asparaginyl-tRNA synthetase 1 L homeolog): implicated via orthology, IEA based on NARS1 (Hsa)
- nars1.S (asparaginyl-tRNA synthetase 1 S homeolog): implicated via orthology, IEA based on NARS1 (Hsa)
- nbea.L (neurobeachin L homeolog): implicated via orthology, IEA based on NBEA (Hsa)
- nbea.S (neurobeachin S homeolog): implicated via orthology, IEA based on NBEA (Hsa)
- ncdn.S (neurochondrin S homeolog): implicated via orthology, IEA based on NCDN (Hsa)
- npy5r.L (neuropeptide Y receptor Y5 L homeolog): implicated via orthology, IEA based on NPY5R (Hsa)
- npy5r.S (neuropeptide Y receptor Y5 S homeolog): implicated via orthology, IEA based on NPY5R (Hsa)
- nrros.L (negative regulator of reactive oxygen species L homeolog): implicated via orthology, IEA based on NRROS (Hsa)
- nrros.S (negative regulator of reactive oxygen species S homeolog): implicated via orthology, IEA based on NRROS (Hsa)
- nsrp1.L (nuclear speckle splicing regulatory protein 1 L homeolog): implicated via orthology, IEA based on NSRP1 (Hsa)
- otud7a.L (OTU deubiquitinase 7A L homeolog): implicated via orthology, IEA based on OTUD7A (Hsa)
- otud7a.S (OTU deubiquitinase 7A S homeolog): implicated via orthology, IEA based on OTUD7A (Hsa)
- phf21a.L (PHD finger protein 21A L homeolog): implicated via orthology, IEA based on PHF21A (Hsa)
- phf21a.S (PHD finger protein 21A S homeolog): implicated via orthology, IEA based on PHF21A (Hsa)
- pi4k2a.L (phosphatidylinositol 4-kinase type 2 alpha L homeolog): implicated via orthology, IEA based on PI4K2A (Hsa)
- piga.L (phosphatidylinositol glycan anchor biosynthesis class A L homeolog): implicated via orthology, IEA based on PIGA (Hsa)
- pigh.L (phosphatidylinositol glycan anchor biosynthesis class H L homeolog): implicated via orthology, IEA based on PIGH (Hsa)
- pigm.L (phosphatidylinositol glycan anchor biosynthesis class M L homeolog): implicated via orthology, IEA based on PIGM (Hsa)
- pigu.L (phosphatidylinositol glycan anchor biosynthesis class U L homeolog): implicated via orthology, IEA based on PIGU (Hsa)
- pigu.S (phosphatidylinositol glycan anchor biosynthesis class U S homeolog): implicated via orthology, IEA based on PIGU (Hsa)
- polg.L (polymerase (DNA) gamma, catalytic subunit L homeolog): implicated via orthology, IEA based on POLG (Hsa)
- ppfibp1.S (PTPRF interacting protein, binding protein 1 (liprin beta 1) S homeolog): implicated via orthology, IEA based on PPFIBP1 (Hsa)
- ptpn23.L (protein tyrosine phosphatase, non-receptor type 23 L homeolog): implicated via orthology, IEA based on PTPN23 (Hsa)
- ptpn23.S (protein tyrosine phosphatase, non-receptor type 23 S homeolog): implicated via orthology, IEA based on PTPN23 (Hsa)
- pum1.L (pumilio RNA binding family member 1 L homeolog): implicated via orthology, IEA based on PUM1 (Hsa)
- pum1.S (pumilio RNA binding family member 1 S homeolog): implicated via orthology, IEA based on PUM1 (Hsa)
- qars1.L (glutaminyl-tRNA synthetase 1 L homeolog): implicated via orthology, IEA based on QARS1 (Hsa)
- qars1.S (glutaminyl-tRNA synthetase 1 S homeolog): implicated via orthology, IEA based on QARS1 (Hsa)
- shq1.L (SHQ1, H/ACA ribonucleoprotein assembly factor L homeolog): implicated via orthology, IEA based on SHQ1 (Hsa)
- sirt1.L (sirtuin 1 L homeolog): marker via orthology, IEA based on SIRT1 (Hsa)
- sirt1.S (sirtuin 1 S homeolog): marker via orthology, IEA based on SIRT1 (Hsa)
- snip1.L (Smad nuclear interacting protein 1 L homeolog): implicated via orthology, IEA based on SNIP1 (Hsa)
- snip1.S (Smad nuclear interacting protein 1 S homeolog): implicated via orthology, IEA based on SNIP1 (Hsa)
- sptan1.L (spectrin, alpha, non-erythrocytic 1 L homeolog): implicated via orthology, IEA based on SPTAN1 (Hsa)
- sptan1.S (spectrin, alpha, non-erythrocytic 1 S homeolog): implicated via orthology, IEA based on SPTAN1 (Hsa)
- tbc1d24.2.L (TBC1 domain family, member 24, gene 2 L homeolog): implicated via orthology, IEA based on TBC1D24 (Hsa)
- tbc1d24.2.S (TBC1 domain family, member 24, gene 2 S homeolog): implicated via orthology, IEA based on TBC1D24 (Hsa)
- tbc1d24.L (TBC1 domain family member 24 L homeolog): implicated via orthology, IEA based on TBC1D24 (Hsa)
- tbx1.L (T-box 1 L homeolog): implicated via orthology, IEA based on TBX1 (Hsa)
- tbx1.S (T-box 1 S homeolog): implicated via orthology, IEA based on TBX1 (Hsa)
- tnf.L (tumor necrosis factor L homeolog): implicated via orthology, IEA based on TNF (Hsa)
- tnf.S (tumor necrosis factor S homeolog): implicated via orthology, IEA based on TNF (Hsa)
- trappc4.S (trafficking protein particle complex subunit 4 S homeolog): implicated via orthology, IEA based on TRAPPC4 (Hsa)
- tsc1.L (TSC complex subunit 1 L homeolog): implicated via orthology, IEA based on TSC1 (Hsa)
- tsc1.S (TSC complex subunit 1 S homeolog): implicated via orthology, IEA based on TSC1 (Hsa)
- tsc2.L (TSC complex subunit 2 L homeolog): implicated via orthology, IEA based on TSC2 (Hsa)
- tsc2.S (TSC complex subunit 2 S homeolog): implicated via orthology, IEA based on TSC2 (Hsa)
- ube3a.L (ubiquitin protein ligase E3A (human papilloma virus E6-associated protein, Angelman syndrome) L homeolog): implicated via orthology, IEA based on UBE3A (Hsa)
- ube3a.S (ubiquitin protein ligase E3A (human papilloma virus E6-associated protein, Angelman syndrome) S homeolog): implicated via orthology, IEA based on UBE3A (Hsa)
- vps50.L (VPS50 EARP/GARPII complex subunit L homeolog): implicated via orthology, IEA based on VPS50 (Hsa)
- vps50.S (VPS50 EARP/GARPII complex subunit S homeolog): implicated via orthology, IEA based on VPS50 (Hsa)
- wasf1.L (WASP family member 1 L homeolog): implicated via orthology, IEA based on WASF1 (Hsa)
- wasf1.S (WASP family member 1 S homeolog): implicated via orthology, IEA based on WASF1 (Hsa)

Disease: epilepsy
A brain disease that is characterized by the occurrance of at least two unprovoked seizures resulting from a persistent epileptogenic abnormality of the brain that is able to spontaneously generate paroxysmal activity and typically manifested by sudden brief episodes of altered or diminished consciousness, involuntary movements, or convulsions.
Identifier: DOID:1826
Synonyms: aura; auras; awakening epilepsy; convulsions; cryptogenic epilepsies; cryptogenic epilepsy
Parent terms: is a brain disease
Child terms with annotated genes: Borjeson-Forssman-Lehmann syndrome (2); electroclinical syndrome (279); Baraitser-Winter syndrome (4); salt and pepper syndrome (2); Pitt-Hopkins syndrome (6); MEHMO syndrome (2); syndromic X-linked intellectual disability Hedera type (4); Christianson syndrome (1); autosomal dominant intellectual developmental disorder 60 with seizures (2); neurodevelopmental disorder with hypotonia, stereotypic hand movements, and impaired language (2); neurodevelopmental disorder with language delay and seizures (2); polyhydramnios, megalencephaly, and symptomatic epilepsy (2); neurodevelopmental disorder with hypotonia and speech delay (1); neurodevelopmental disorder with hypotonia, language delay, and skeletal defects with or without seizures (2); Halperin-Birk syndrome (1); neurodevelopmental disorder with seizures and gingival overgrowth (2); neurodevelopmental disorder with seizures, hypotonia, and variable spasticity (2); cerebellar atrophy, developmental delay, and seizures (1); cerebellar atrophy with seizures and variable developmental delay (2); neurodevelopmental disorder with seizures, spastic tetraparesis, and vision impairment (2); microcephaly, epilepsy, and diabetes syndrome (3); developmental delay and seizures with or without movement abnormalities (2); complex cortical dysplasia with other brain malformations 15 (1); neurodevelopmental disorder with regression, abnormal movements, loss of speech, and seizures (2); intellectual developmental disorder with autistic features and language delay, with or without seizures (2); branched-chain keto acid dehydrogenase kinase deficiency (2); pyridoxamine 5'-phosphate oxidase deficiency (1); Kohlschutter-Tonz syndrome (2); KINSSHIP syndrome (2); visual epilepsy (34); status epilepticus (6); generalized epilepsy (43); focal epilepsy (67); Myoclonic Epilepsies (57); Glycosylphosphatidylinositol Deficiency (12); Febrile Seizures (16); early-onset epilepsy (7); Epilepsy, X-linked, with or without impaired intellectual development and dysmorphic features (2)
